Organism: Homo sapiens
Source: ChEA3 tissue library, hematopoietic
Content: genes co-expressed with the factor in samples of this tissue

Co-expressed genes (300):
AGO4, PDZD2, OGA, TCTN2, VWA2, RARRES2P4, GPR171, CPT2, AC074141.1, PLSCR2, AF146191.1, NFIB, TMTC3, UBE2Q2P12, PIGR, KANSL3, DNAJC19P6, TIGD4, RGPD5, ZC3H10, SRPX2, RPS3AP47, GLYATL1B, RP11-360O19.5, MRRF,
WDR93, C1orf105, HMGB1P46, CFTR, AC123900.2, DNAJB14, MED12L, CLOCK, UBE3D, RP11-64B16.2, P2RY12, JAK3, PEBP1P3, TMEM80, DNAJC28, NPAT, MYCT1, ADAM28, GS1-124K5.9, MBTPS1, MCMDC2, MCTP1, AC097523.1, LRRN3, RBM22P4,
CPEB3, KCNC4, PPP1CB, DNM3, PSD, PBX1, GRK7, NECAP1, RP11-605P22.1, P2RY14, ANKRD28, CCDC175, DZIP3, IGSF1, LRRC1, IQGAP2, ERICH3, RICTOR, TCF23, NSRP1P1, THAP6, TRMT10B, PCCA, NPR3, COG6,
C16orf54, PRR4, TTC19, RPL3, RP11-33I11.3, POPDC1, RP11-397E7.4, ZNF331, MBOAT4, PHB1P9, SCN7A, CHADL, PDE4DIPP1, MPL, ZNF669, CH17-140K24.8, LLPH, TRIM5, EEF1AKMT3, AC007322.1, RP11-313E19.1, DDX3Y, TMEM191C, NDE1P2, CCDC40,
MRRFP1, DPH6, MLLT3, RP11-229P13.2, RP11-16E23.4, ATP6V0A2, ZNF711, NOS2P3, NDUFA9P1, PREX2, GLP1R, RP11-211A18.2, LDAF1, MCOLN3, TOR1AIP2, PPP2R2A, CLP1, WDR72, RGPD6, ANGPT1, MIDEAS, AC009967.3, LIPE, CA6, ZBTB20,
KCNK3, RB1CC1, SULT2A1, HIGD1AP18, SPDYA, DUSP11, ALDH1L1, NUDT3, ZNF528, ZNF789, PSMC6, CHRM3, ZNF211, KCNT1, PEAR1, ECEL1P2, FAM13A, SLC29A4, SLC5A1, RP11-15G8.1, GUCY1B1, TRIM32, SNX19P3, UBR1, CA13,
AMD1, SLC30A2, RP11-617J18.1, CDCP1, LEP, CTC-543D15.1, FAM3B, MKRN9P, MOGAT3, PRXL2C, CHRNB4, RP13-198D9.4, CYP4F35P, POLR3A, WDR17, PAQR7, GREM2, NR6A1, FGD5P1, RP11-231P20.2, FER1L4, AC005176.2, DOCK5, RPL7, CLIC6,
OR7E28P, FNIP1, EEF1B2P3, TPTE2P2, VTCN1, AC005042.2, ZNF233, TAS2R4, CCSER1, FBXO17, MTND1P4, RP11-792A8.3, AC016712.1, CDKAL1, WT1, GUSBP2, GGT6, ZNF624, OR6R2P, GSG1, RPS10P21, CNGA1, GGNBP1, RP1-179N16.3, ARID2,
CYP17A1, DNAJC16, GPR4, OR1B1, PAK3, MTND4P30, RP11-69L16.5, ABCB1, ZNF461, ZNF214, UBE2Q2P16, PTK2, PLA2G4C, SAMD5, PIK3C2A, PCDH9, RP11-597G23.1, RBM11, MPPED2, CFAP74, TTC16, PPIHP1, RGS22, MTND1P8, PRR3,
BOLA2P2, CCDC38, SLC9B1, MTPAP, PRELID3A, FAM30C, LRRC75A, RPS3AP26, RPL23AP51, BOC, Z97634.3, CD109, NECTIN4, ZNF418, SFT2D3, RBPMS, TDRD6, PAFAH1B2, KASH5, WDR83OS, STMND1, MSRB3, ISG20L2, OLFM3, SRSF6,
CARMIL1, ZNF544, MAS1, DELEC1, MTND1P3, RPL7P23, EPHA1, SLC28A2, DNAH14, PRKACB, RP11-231P20.6, HES2, PRELP, ERN2, CTD-2192J16.15, C1orf56, PTBP2, TMEM67, DSG3, TNNT2, SLC7A14, RP11-455G16.1, ZNF843, NPFFR1, HAMP,
KIR3DX1, RP11-571F15.2, TOR1AIP1, MTND1P29, EMCN, CGA, YWHAQP5, SYT16, BORCS8P1, FTLP6, MRPL48P1, MYH7B, RP1-134O19.3, MAGIX, FRMPD1, LLNLF-187D8.1, ISCA1, PRAMEF20, BEX2, CCDC9B, SUGT1P3, PHB1P8, RPL23, TAC4, BIRC6

Transcription factor: MEIS1 (Meis homeobox 1)
